Organism: Homo sapiens
Source: Comparative Toxicogenomics Database

Marker or mechanism genes (13):
- AMPD1 (adenosine monophosphate deaminase 1): PMID 10996775
- CAMKMT (calmodulin-lysine N-methyltransferase): PMID 26247364
- CSF2 (colony stimulating factor 2): PMID 8622042
- CSF3 (colony stimulating factor 3): PMID 8622042
- DMD (dystrophin): PMID 26930420, 30074247
- FKRP (fukutin related protein): PMID 29571322
- GYG1 (glycogenin 1): PMID 20357282
- MYOT (myotilin): PMID 15111675
- PMP22 (peripheral myelin protein 22): PMID 12427913
- SOD1 (superoxide dismutase 1): PMID 29434186, 33269387
- TBCD (tubulin folding cofactor D): PMID 27666374
- TTN (titin): PMID 17444505
- VCP (valosin containing protein): PMID 25884947

Disease: Muscle Weakness
Identifier: MESH:D018908
